# GOBP_RESPONSE_TO_METAL_ION_STARVATION

Organism: Mus musculus
Source: MSigDB 2026.2.Mm, GO biological process

response to metal ion starvation

Members (9):
Dele1, Dpys, Eif2ak1, Fos, Hfe, Jun, Slc39a4, Slc39a5, Tnfrsf11a

Exact source: GO:0180055
